mir210
Homo sapiens, Harmonizome dataset GeneRIF Biological Term Annotations

Set type: biological term
Association: gene-biological term associations from literature-supported statements describing functions of genes
Measurement: association by literature curation

Genes (38):
MIR126, HIF1A, TLR3, STAT6, MIR200B, FOXP3, MIR130A, MIR21, MIR34B, BNIP3, ISCU, VMP1, MIR137, MIR323A, MIR9-1, PTPN2, HBG1, MIR27B, NOTCH1, AIFM3, GPD1L, E2F3, PTPN1, MIR326, KCMF1,
MIR200C, IL4, MIR210, MIR222, PTBP3, COX10, FGFRL1, MIR193A, INPP5D, MIR203A, MIR9-3, MIR30A, MIR155
